# abolished histone H3-K9 dimethylation at centromere during vegetative growth

Organism: Schizosaccharomyces pombe
Source: PomBase single-locus phenotype annotations

A cellular process phenotype observed in the vegetative growth phase of the life cycle in which dimethylation of lysine at position 9 of histone H3 in centromeric regions does not occur.

Genes whose perturbation gives this phenotype (3):
- clr4 (histone lysine H3-K9 methyltransferase (Suv39) Clr4): clr4delta (deletion, Other) PMID:26582768
- lid2 (Lid2 complex histone demethylase subunit Lid2): lid2-H542A (amino_acid_mutation, Not assayed or wild type, cell growth assay) PMID:18957202; lid2-j (unknown, Not assayed or wild type, cell growth assay) PMID:18957202
- stc1 (CLRC complex-Argonaute linker protein Stc1): stc1delta (deletion, Chromatin immunoprecipitation experiment) PMID:20211136

Further genes annotated to more specific terms (3):
dcr1, cul4, ago1

Identifier: FYPO:0004170
Synonyms: abolished centromeric histone H3-K9 dimethylation during vegetative growth; abolished histone H3 K9 dimethylation at centromere during vegetative growth; abolished histone H3-K9 dimethylation at centromeric region during vegetative growth; abolished histone H3K9me2 at centromere during vegetative growth; abolished histone lysine H3 K9 dimethylation at centromere during vegetative growth; histone H3-K9 dimethylation abolished at centromere during vegetative growth
Parent terms: is a abnormal histone methylation at centromere during vegetative growth; is a abolished histone H3-K9 dimethylation during vegetative growth
Child terms with annotated genes: abolished histone H3-K9 dimethylation at centromere outer repeat during vegetative growth (2); abolished histone H3-K9 dimethylation at centromere inner repeat during vegetative growth (3); abolished histone H3-K9 dimethylation at silent mating-type cassette during vegetative growth (3)
